# Autosomal recessive distal renal tubular acidosis

Organism: Homo sapiens
Source: Orphanet rare diseases and associated genes

A rare autosomal recessive form of proximal renal tubular acidosis (pRTA) characterized by an isolated defect in the proximal tubule leading to the decreased reabsorption of bicarbonate and consequently causing urinary bicarbonate wastage. Mild growth retardation and reduced bone density are extra-renal complications. Several fractures and delayed puberty are possible features.

Associated genes (4):
- ATP6V1B1 (ATPase H+ transporting V1 subunit B1): disease-causing germline mutation(s), PMID:23729491
- FOXI1 (forkhead box I1): disease-causing germline mutation(s), PMID:29242249
- ATP6V0A4 (ATPase H+ transporting V0 subunit a4): disease-causing germline mutation(s), PMID:23729491
- WDR72 (WD repeat domain 72): disease-causing germline mutation(s), PMID:30028003

Identifier: ORPHA:402041
Parent terms: is a Rare syndromic genetic deafness; is a Distal renal tubular acidosis
